Set: PMC5189935-pmed.1002201.s013.xlsx-HR HER2- Amplification-17Q25 1 ERBB2
Species: Homo sapiens
Database: Enrichr library Rummagene kinases
Study: PMC5189935
Set type: gene sets mined from supplementary tables of open-access papers
Resource: https://rummagene.com/

Genes (32):
- ERLN (endoregulin)
- MRPL38 (mitochondrial ribosomal protein L38)
- TRIM47 (tripartite motif containing 47)
- UNK (unk zinc finger)
- H3-3A (H3.3 histone A)
- ACOX1 (acyl-CoA oxidase 1)
- EVPL (envoplakin)
- H3-5 (H3.5 histone)
- MYO15B (myosin XVB)
- TSEN54 (tRNA splicing endonuclease subunit 54)
- TRIM65 (tripartite motif containing 65)
- GRB2 (growth factor receptor bound protein 2)
- FBF1 (Fas binding factor 1)
- EXOC7 (exocyst complex component 7)
- FOXJ1 (forkhead box J1)
- GALR2 (galanin receptor 2)
- CDK3 (cyclin dependent kinase 3)
- LLGL2 (LLGL scribble cell polarity complex component 2)
- TEN1 (TEN1 subunit of CST complex)
- UBALD2 (UBA like domain containing 2)
- RNF157 (ring finger protein 157)
- WBP2 (WW domain binding protein 2)
- GALK1 (galactokinase 1)
- QRICH2 (glutamine rich 2)
- SAP30BP (SAP30 binding protein)
- ITGB4 (integrin subunit beta 4)
- SRP68 (signal recognition particle 68)
- UNC13D (unc-13 homolog D)
- RECQL5 (RecQ like helicase 5)
- CASKIN2 (CASK interacting protein 2)
- SMIM5 (small integral membrane protein 5)
- TMEM94 (transmembrane protein 94)
